Organism: Rattus norvegicus
Source: Alliance of Genome Resources disease annotations
Evidence codes: IEA electronic annotation

Associated genes (1):
- Stag3 (STAG3 cohesin complex component): implicated via orthology, IEA based on STAG3 (Hsa)

Disease: spermatogenic failure 61
A spermatogenic failure that is characterized by male infertility due to nonobstructive azoospermia with complete meiotic arrest at the primary spermatocyte stage that has material basis in homozygous or compound heterozygous mutation in the STAG3 gene on chromosome 7q22.1.
Identifier: DOID:0112350
Synonyms: SPGF61
Parent terms: is a autosomal recessive disease; is a spermatogenic failure; is a azoospermia
